bicarbonate transmembrane transporter activity
Macaca mulatta, Gene Ontology annotations

Enables the transfer of bicarbonate from one side of a membrane to the other. Bicarbonate is the hydrogencarbonate ion, HCO3-.

Identifier: GO:0015106
Synonyms: hydrogencarbonate transmembrane transporter activity
Parent terms: is a transmembrane transporter activity
Child terms with annotated genes: sulfate:bicarbonate antiporter activity (1); monoatomic cation:bicarbonate symporter activity (13); bicarbonate:monoatomic anion antiporter activity (15); bicarbonate channel activity (3)
Aspect: molecular function
Evidence codes: IBA biological aspect of ancestor; IEA electronic annotation; ISS sequence or structural similarity

Genes annotated directly (3):
- SLC26A10 (solute carrier family 26 member 10): enables, IBA
- SLC4A11 (solute carrier family 4 member 11): enables, IEA; IBA
- CFTR (CF transmembrane conductance regulator): enables, IEA; ISS

Genes annotated directly: enables, IEA (9):
SLC4A3 SLC26A7 SLC4A2 SLC4A8 SLC26A3 SLC4A5 SLC4A10 SLC4A1 SLC4A7

Further genes annotated to more specific terms (20):
- BEST4 (bestrophin 4)
- SLC26A9 (solute carrier family 26 member 9)
- SLC39A4 (solute carrier family 39 member 4)
- SLC39A5 (solute carrier family 39 member 5)
- SLC26A1 (solute carrier family 26 member 1)
- SLC26A11 (solute carrier family 26 member 11)
- SLC39A14 (solute carrier family 39 member 14)
- SLC4A9 (solute carrier family 4 member 9)
- BEST2 (bestrophin 2)
- SLC39A6 (solute carrier family 39 member 6)
- SLC26A6 (solute carrier family 26 member 6)
- BEST1 (bestrophin 1)
- SLC39A12 (solute carrier family 39 member 12)
- SLC26A4 (solute carrier family 26 member 4)
- SLC26A5 (solute carrier family 26 member 5)
- SLC39A8 (solute carrier family 39 member 8)
- SLC26A8 (solute carrier family 26 member 8)
- SLC26A2 (solute carrier family 26 member 2)
- SLC4A4 (solute carrier family 4 member 4)
- SLC39A10 (solute carrier family 39 member 10)
